Compound: PD084295
Species: Homo sapiens
Database: Probes & Drugs

Targets (6):
- PDGFRB (platelet derived growth factor receptor beta): biochemical pActivity 5.16
- FLT3 (fms related receptor tyrosine kinase 3): biochemical pActivity 5.64
- KIT (KIT proto-oncogene, receptor tyrosine kinase): biochemical pActivity 5.25
- PIK3CA (phosphatidylinositol-4,5-bisphosphate 3-kinase catalytic subunit alpha): biochemical pActivity 7.57
- MTOR (mechanistic target of rapamycin kinase): biochemical pActivity 6.11
- RAF1 (Raf-1 proto-oncogene, serine/threonine kinase): biochemical pActivity 5.19
